Organism: Homo sapiens
Source: GenCC gene-disease validity submissions

Genes (1):
- POLE (DNA polymerase epsilon, catalytic subunit): definitive (autosomal dominant, ClinGen) PMID:17615360 PMID:19805137; strong (autosomal dominant, PanelApp Australia) PMID:23230001 PMID:30503519

Disease: POLE-related polyposis and colorectal cancer syndrome
Identifier: MONDO:0100287
